Organism: Homo sapiens
Source: Enrichr library Rummagene signatures
Set type: gene sets mined from supplementary tables of open-access papers
Resource: https://rummagene.com/

Labelled up (594):
AAMP AASDHPPT AATF ABHD4 ACAA1 ACOT9 ACTR6 AEN AFG3L2 AGBL5 AHNAK AIMP2 AKAP12 AKIRIN1 ALDH1L1 ANAPC10 ANXA10 ANXA6 AP2M1 AP2S1 APH1A APRT ARGLU1 ARHGAP6 ARHGEF6
ARL6IP1 ATAD2B ATF5 ATM ATOX1 ATP5F1A ATP5F1C ATP5MC2 ATP6V0E2 ATXN7L3B B9D1 BAG2 BBIP1 BBS10 BDH2 BLTP2 BLTP3B BMPR1A BST2 C2CD2 CACNA2D3 CAD CAPNS1 CBX3 CCDC90B
CCL19 CCL21 CCNG1 CCR2 CCR7 CCT4 CCT6B CD320 CD4 CDC123 CDC14B CDC14C CDC23 CDC25A CDH2 CDK6 CDKN1B CDV3 CEBPZ CEP112 CEP152 CEP170 CEP43 CFH CFP
CHCHD2 CHCHD2P9 CHD1 CHMP2B CHP1 CHRNB1 CIRBP CLCN3 CLDN15 CLPB CMTM6 COASY COMMD4 COPS7A COPS8 COPZ2 COX11 CPPED1 CPVL CREB3L1 CREBZF CREG1 CRISPLD2 CRLF3 CRY1
CSF1R CST3 CSTPP1 CTSZ CUL2 CX3CR1 CYCS CYP2E1 CZIB DAG1 DALRD3 DAPK1 DAZAP1 DBN1 DCLRE1C DDB1 DDB2 DDHD2 DDOST DDX50 DENND5B DHTKD1 DHX57 DICER1 DMTF1
DNAJC4 DOK1 DPM2 DTYMK DYNC2LI1 DZIP1 ECHS1 EDEM1 EEF1B2 EFEMP2 EHHADH EIF4A1 ELK3 ELOVL6 ELP5 EMC8 EML4 ENO3 ERLIN2 ERP29 ETNK1 EXOG EXOSC9 F2R F2RL1
FADS1 FAM168A FAM169A FAM174C FAM216A FANCI FBL FECH FER FGF2 FGFR4 FIBP FKBP10 FKBP14 FOXJ3 FSD1 FTSJ1 FUCA1 FZD2 G6PC3 GAD1 GAR1 GATA4 GCC2 GDI2
GEMIN6 GHR GLB1 GLI2 GLIPR1 GLT8D1 GLTP GNAI1 GNAI2 GNL3 GNPTAB GOLT1B GPX7 GREB1 GSS GSTP1 GSTT2 GSTT2B GTPBP4 HADH HADHA HADHB HDAC6 HDDC2 HELLS
HFE HIGD2A HIGD2B HIP1R HMBS HNRNPA1 HNRNPA1L2 HNRNPA1L3 HNRNPDL HS3ST1 HS3ST3A1 HSF2 HSPA13 HSPA14 HUS1 IARS2 IBTK IGFBP3 IGHMBP2 IL15 IL6ST IL7R IRF4 IRF5 ITK
KATNA1 KCNE4 KCNJ16 KCTD5 KCTD9 KDELR3 KIAA0232 KIFBP KIN KPNB1 KRIT1 LANCL2 LAP3 LIFR LILRA1 LILRA2 LILRA3 LILRA4 LILRA6 LILRB1 LILRB2 LILRB5 LIMD1 LINS1 LMNB1
LMO2 LPIN2 LRP2BP LRP4 LRRC49 LRRFIP2 LRRN3 LSM7 LTA4H LUC7L3 LZTFL1 MAB21L1 MAK16 MAL MAN1B1 MAPK13 MAPK1IP1L MARCKSL1 MAT2B MBNL1 MBNL2 MCFD2 MCMBP MDFIC MED7
MEPCE MFAP1 MFAP3 MFN1 MGAT1 MGAT2 MLF1 MLH3 MLLT11 MLX MOCS2 MPHOSPH9 MRPL23 MRPL46 MRPS10 MRPS11 MRPS35 MSH6 MST1 MST1L MT1X MT2A MTHFD2 MTMR2 MTPAP
MTR MXD4 MYBPC1 MYD88 MYL6B NACC2 NAP1L1 NAP1L3 NAV3 NBAS NDUFB11 NDUFC1 NDUFS3 NEK4 NET1 NHLRC2 NHP2 NMT2 NOAZFP NOC3L NOLC1 NOP16 NPDC1 NR2C1 NTAQ1
NUBPL NUCKS1 NUCLEOLIN NUDT10 NUDT11 NUDT6 NUP214 NUP43 NUP54 NUP93 NXPE3 OAZ1 OPA3 OXSM OXTR P3H1 P3H3 P3H4 PAF1 PAQR3 PARP4 PBK PCNX4 PCYOX1 PDCD11
PDE10A PDE3B PDGFA PDSS1 PEBP1 PEX12 PFAS PFKM PGD PHYH PIGF PIM2 PIPOX PKMYT1 PLA2G5 PLAC8 PLCB3 PLEKHJ1 PLIN3 PLK1 PLOD2 PLSCR3 PNISR PNMA1 POGLUT2
POLDIP2 POLG2 POLR2E POLR2I POLR3D POLR3G POLR3K PPM1G PPP3R1 PQBP1 PRDX3 PRDX6 PRKCA PRKCSH PRMT1 PRPF18 PRR7 PRRG1 PSAP PSMC3IP PSMD11 PSMD4 PSME4 PSMG1 PSPH
PTCD3 PTPN2 PUF60 QKI R3HDM4 RAB29 RAB31 RAB4A RAF1 RASSF4 RBM19 RBM22 RBM3 RCN1 RCN2 RECQL REST RETSAT REV1 RFC3 RIC8B RIOX2 RNASEH1 RNF11 RNF6
RNPS1 RP2 RPL13 RPL13A RPL27A RPL32 RPL35A RPL36A RPL36AL RPLP1 RPP38 RPS14 RPS2 RPS27A RPS3 RPS3A RPS6KA3 RPS9 RPSA RPSA2 RRP8 RSRP1 RTCB RUFY3 S100A11
SACS SALL1 SAR1B SATB1 SCAF11 SDF2 SEC11A SEC13 SEC23A SEC24A SEC61A1 SEC61G SELENOT SELL SEMA6A SEPHS1 SERP1 SETD2 SFRP1 SFXN1 SGPL1 SH3TC1 SHCBP1 SHLD2 SIDT2
SIL1 SLC16A4 SLC25A37 SLC27A5 SLC31A1 SLC35A2 SLC35E3 SLC37A4 SLC7A11 SLC7A6 SMARCA1 SMARCA4 SMARCD2 SNRNP25 SNRPD1 SNRPE SNRPF SNUPN SNX11 SNX17 SNX19 SOD1 SPA17 SPARC SPAST
SPATA6 SREK1IP1 SRM SRP72 SRPK2 SRPRB SRRD SSR3 ST3GAL5 ST8SIA1 STAT5B STRADA STX2 SULT1A1 SULT1A2 SULT1A3 SULT1A4 TAB2 TAF2 TARBP2 TASOR2 TBC1D5 TBC1D9B TBCCD1 TBCD
TCTN1 TEAD4 TESC TF TFDP1 TFDP3 TFPI TGIF1 TGOLN2 THOC5 TIGAR TIMM13 TIMM17B TIMP4 TKFC TMED1 TMED3 TMEM106B TMEM243 TMEM267 TMEM33 TMF1 TNFRSF10A TNFRSF10B TNFRSF10C
TNFRSF10D TNKS2 TNPO1 TOPBP1 TRIM66 TRIP12 TRPC1 TSEN2 TSEN34 TSLIG3A TSNAX TTLL3 TUBD1 TUBG1 TUBGCP2 UBA7 UBE2E1 UBE2I UFM1 UNC119B UNKL UQCR10 USP1 USP11 USP13
UTP3 VCAN VEZF1 VOPP1 VPS13C WAC WDFY3 WDR43 WIF1 YIPF5 ZBTB35 ZEB2 ZFP30 ZFPL1 ZIC1 ZMAT3 ZNF207 ZNF267 ZNF880

Gene set: PMC9712660-41598 2022 24985 MOESM1 ESM.xlsx-A549 Top 5-Pirfenidone UP
Study: PMC9712660
